Organism: Danio rerio
Source: Alliance of Genome Resources disease annotations
Evidence codes: IEA electronic annotation

Associated genes (2):
- fgf10a (fibroblast growth factor 10a): implicated via orthology, IEA based on FGF10 (Hsa)
- fgf10b (fibroblast growth factor 10b): implicated via orthology, IEA based on FGF10 (Hsa)

Disease: lacrimoauriculodentodigital syndrome 3
A LADD syndrome that is characterized by aplasia, atresia or hypoplasia of the lacrimal and salivary systems, cup-shaped ears, hearing loss, and dental and digital anomalies and that has material basis in heterozygous mutation in the FGF10 gene on chromosome 5p12.
Identifier: DOID:0081372
Synonyms: Lacrimo-auriculo-dento-digital syndrome 3; LADD3; LADD Syndrome 3
Parent terms: is a autosomal dominant disease; is a LADD syndrome
